Organism: Canis lupus familiaris
Source: Gene Ontology annotations
Aspect: biological process
Evidence codes: IEA electronic annotation; ISS sequence or structural similarity

Genes annotated directly (1):
- CCL3 (chemokine (C-C motif) ligand 3): involved in, ISS

Genes annotated directly: involved in, IEA (7):
- CCR1 (chemokine (C-C motif) receptor 1)
- ORAI1 (ORAI calcium release-activated calcium modulator 1)
- CRACR2A (calcium release activated channel regulator 2A)
- CACNB2 (calcium voltage-gated channel auxiliary subunit beta 2)
- CACNA1D (calcium voltage-gated channel subunit alpha1 D)
- FFAR1 (free fatty acid receptor 1)
- MYLK (myosin light chain kinase)

Further genes annotated to more specific terms (25):
CASQ1, CAV1, CD19, CXCL10, CXCL11, CXCL12, CXCR3, DRD1, F2, F2R, F2RL3, GCG, GPER1, GRM6, LGALS3, NPSR1, P2RX4, PDGFB, PDGFRB, PDPK1, PLCG1, SNCA, SRI, STC1, TRPV2

GO term: positive regulation of calcium ion transport
Any process that activates or increases the frequency, rate or extent of the directed movement of calcium ions into, out of or within a cell, or between cells, by means of some agent such as a transporter or pore.
Identifier: GO:0051928
Synonyms: positive regulation of calcium transport; up regulation of calcium ion transport; up-regulation of calcium ion transport; upregulation of calcium ion transport
Parent terms: is a positive regulation of monoatomic ion transport; is a regulation of calcium ion transport
Regulates: positively regulates calcium ion transport
Child terms with annotated genes: positive regulation of calcium ion import (8); positive regulation of calcium ion transmembrane transport (18)
